Organism: Mus musculus
Source: miEAA, miRWalk GO mature

microRNAs (14):
mmu-miR-181a-5p, mmu-miR-15a-5p, mmu-miR-223-3p, mmu-miR-122-5p, mmu-miR-340-5p, mmu-let-7b-5p, mmu-miR-24-3p, mmu-miR-34c-5p, mmu-miR-135a-5p, mmu-miR-324-3p, mmu-miR-27b-3p, mmu-miR-124-3p, mmu-miR-26a-5p, mmu-miR-23b-3p

microRNA set: GO0001880 mullerian duct regression
